lissencephaly 6
Xenopus tropicalis, Alliance of Genome Resources disease annotations

A microlissencephaly characterized by severe microcephaly, developmental delay, lissencephaly, pachygyria, and hypoplasia of the corpus callosum that has material basis in homozygous or compound heterozygous mutation in the KATNB1 gene on chromosome 16q21.

Identifier: DOID:0112236
Synonyms: KATNB1-RELATED CONDITION; LIS6; lissencephaly 6 with microcephaly
Parent terms: is a autosomal recessive disease; is a microlissencephaly; is a microcephaly
Evidence codes: IEA electronic annotation

Associated genes (1):
- katnb1 (katanin regulatory subunit B1): implicated via orthology, IEA based on KATNB1 (Hsa)
